Organism: Candida dubliniensis CD36
Source: Gene Ontology annotations
Aspect: molecular function
Evidence codes: IEA electronic annotation

Genes annotated directly: enables, IEA (7):
BEM2, CD36_21900, DCK1, DCK2, LTE1, PFY1, SEC12

GO term: guanyl-nucleotide exchange factor activity
Stimulates the exchange of GDP to GTP on a signaling GTPase, changing its conformation to its active form. Guanine nucleotide exchange factors (GEFs) act by stimulating the release of guanosine diphosphate (GDP) to allow binding of guanosine triphosphate (GTP), which is more abundant in the cell under normal cellular physiological conditions.
Identifier: GO:0005085
Synonyms: GDP-dissociation stimulator activity; GDS; GEF; guanyl-nucleotide release factor activity; guanyl-nucleotide releasing factor; Rho guanine nucleotide exchange factor
Parent terms: is a GTPase regulator activity
